GO term: negative regulation of gluconeogenesis
Species: Xenopus tropicalis
Database: Gene Ontology annotations
Description: Any process that stops, prevents, or reduces the frequency, rate or extent of gluconeogenesis.
Identifier: GO:0045721
Synonyms: down regulation of gluconeogenesis; down-regulation of gluconeogenesis; downregulation of gluconeogenesis
Parent terms: is a regulation of gluconeogenesis; is a negative regulation of biosynthetic process; is a negative regulation of carbohydrate metabolic process; is a negative regulation of small molecule metabolic process
Regulates: negatively regulates gluconeogenesis
Aspect: biological process
Evidence codes: IBA biological aspect of ancestor

Genes annotated directly (2):
- c1qtnf12 (C1q and TNF related 12): involved in, IBA
- gid4 (GID complex subunit 4 homolog): involved in, IBA
